Organism: Homo sapiens
Source: Human Phenotype Ontology gene annotations

Genes with this phenotype in their diseases (7):
- ATOH7 (atonal bHLH transcription factor 7): Persistent hyperplastic primary vitreous (ORPHA:91495, frequent)
- CTNNB1 (catenin beta 1): Familial exudative vitreoretinopathy (ORPHA:891, frequent)
- FZD4 (frizzled class receptor 4): Familial exudative vitreoretinopathy (ORPHA:891, frequent); Retinopathy of prematurity (ORPHA:90050, occasional); Persistent hyperplastic primary vitreous (ORPHA:91495, frequent)
- LRP5 (LDL receptor related protein 5): Familial exudative vitreoretinopathy (ORPHA:891, frequent); Retinopathy of prematurity (ORPHA:90050, occasional); exudative vitreoretinopathy 4 (OMIM:601813)
- NDP (norrin cystine knot growth factor NDP): Familial exudative vitreoretinopathy (ORPHA:891, frequent); Retinopathy of prematurity (ORPHA:90050, occasional); Persistent hyperplastic primary vitreous (ORPHA:91495, frequent)
- TSPAN12 (tetraspanin 12): exudative vitreoretinopathy 5 (OMIM:613310, occasional); Familial exudative vitreoretinopathy (ORPHA:891, frequent)
- ZNF408 (zinc finger protein 408): exudative vitreoretinopathy 6 (OMIM:616468, 1/6); Familial exudative vitreoretinopathy (ORPHA:891, frequent)

Further genes annotated to more specific terms (1):
- VCAN (versican)

Phenotype: Tractional retinal detachment
A type of retinal detachment arising due to a combination of contracting retinal membranes, abnormal vitreoretinal adhesions, and vitreous changes, in the absence of a full-thickness retinal defect.
Identifier: HP:0007917
Parent terms: is a Retinal detachment
Child terms with annotated genes: Peripheral tractional retinal detachment (1)
